Organism: Xenopus laevis
Source: Gene Ontology annotations
Aspect: biological process
Evidence codes: IEA electronic annotation

Genes annotated directly (2):
- gsn.L (gelsolin L homeolog): acts upstream of or within, IEA
- gsn.S (gelsolin S homeolog): acts upstream of or within, IEA

Further genes annotated to more specific terms (2):
gmfb.L, gmfg.S

GO term: actin filament severing
The process in which an actin filament is broken down into smaller filaments.
Identifier: GO:0051014
Synonyms: F-actin severing
Parent terms: is a actin filament-based process
Child terms with annotated genes: actin filament debranching (2)
